Compound: Disulfides
Species: Homo sapiens
Database: DSigDB
Evidence: text mining of abstracts

Genes named with it (19):
- DECR1 (2,4-dienoyl-CoA reductase 1): PMID 20498052, 24534645, 23839498, 21846901, 21630672, 21235502
- PRSS3 (serine protease 3): PMID 20481521, 23791628, 23422783, 23208745, 20513480, 23751726
- HSD17B6 (hydroxysteroid 17-beta dehydrogenase 6): PMID 20052969, 24187554, 20348090, 24516870, 21298808, 20698499
- PDIA2 (protein disulfide isomerase family A member 2): PMID 23141538, 23949117, 21250836, 24758166, 24427321
- PRDX2 (peroxiredoxin 2): PMID 21324909, 21555920, 23713588, 21148766, 24397869
- P4HB (prolyl 4-hydroxylase subunit beta): PMID 23434683, 20026073, 20657012, 20348090, 21435343, 21250836
- TXN (thioredoxin): PMID 19938155, 24516870, 24888638, 21290168, 21359175, 22789914
- SOD1 (superoxide dismutase 1): PMID 23387988, 21073275, 21073275, 24634066, 20829229, 24143259
- PARK7 (Parkinsonism associated deglycase): PMID 22157000, 22157000, 22321799, 22321799, 24397869, 24397869
- ALB (albumin): PMID 23747983, 21071845, 21071845, 19731017, 19798466, 20513474
- MPO (myeloperoxidase): PMID 20933108, 24516870, 21298808, 21298808, 20335172, 24375145
- NPHS1 (NPHS1 adhesion molecule, nephrin): PMID 22221272, 24918986, 23208745, 19798466, 21732599, 24103366
- GLRX (glutaredoxin): PMID 24204369, 24204369, 23872354, 23948593, 23416063, 20698499
- PDXP (pyridoxal phosphatase): PMID 23979894, 21632542, 21749987, 20121341, 20335172, 22938038
- CHCHD4 (coiled-coil-helix-coiled-coil-helix domain containing 4): PMID 20419425, 21059946, 22767599, 23676665, 23834247
- PRDX1 (peroxiredoxin 1): PMID 23949117, 21778060, 21267493, 20513480, 24282412, 21145486
- REXO1L1P (REXO1 like 1, pseudogene): PMID 22247548, 24534645, 21630672, 21148766, 24607690, 21595565
- GLRX2 (glutaredoxin 2): PMID 23872354, 20829229, 21029046, 21235502, 22607201, 24863694
- INS (insulin): PMID 23979894, 22638968, 22638968, 22638968, 24516870, 21290168
